Organism: Homo sapiens
Source: DisGeNET, all sources
Class: Neoplastic Process

Score 0.1 to 0.3 (1):
NOTCH2

Score below 0.1, mostly text-mined (48):
- MS4A1 (membrane spanning 4-domains A1)
- KRT20 (keratin 20)
- IGH (immunoglobulin heavy locus)
- MBL2 (mannose binding lectin 2)
- LOC102723407 (immunoglobulin heavy variable 4-38-2-like)
- LOC102724971 (putative V-set and immunoglobulin domain-containing-like protein IGHV4OR15-8)
- CD19 (CD19 molecule)
- ITGA4 (integrin subunit alpha 4)
- NOTCH1 (notch receptor 1)
- IGHV3OR16-7 (immunoglobulin heavy variable 3/OR16-7 (pseudogene))
- IGHV3-69-1 (immunoglobulin heavy variable 3-69-1 (pseudogene))
- LEF1 (lymphoid enhancer binding factor 1)
- BCL2 (BCL2 apoptosis regulator)
- BCL6 (BCL6 transcription repressor)
- CXCR5 (C-X-C motif chemokine receptor 5)
- CD22 (CD22 molecule)
- CD38 (CD38 molecule)
- CD79B (CD79b molecule)
- CDK6 (cyclin dependent kinase 6)
- CCR6 (C-C motif chemokine receptor 6)
- IL2 (interleukin 2)
- IMPA1 (inositol monophosphatase 1)
- JAK2 (Janus kinase 2)
- LAIR1 (leukocyte associated immunoglobulin like receptor 1)
- MME (membrane metalloendopeptidase)
- NTF3 (neurotrophin 3)
- PIK3C2B (phosphatidylinositol-4-phosphate 3-kinase catalytic subunit type 2 beta)
- SELL (selectin L)
- SIM1 (SIM bHLH transcription factor 1)
- SPN (sialophorin)
- TNF (tumor necrosis factor)
- TP53 (tumor protein p53)
- VIM (vimentin)
- XPO1 (exportin 1)
- COLEC10 (collectin subfamily member 10)
- IGF2BP1 (insulin like growth factor 2 mRNA binding protein 1)
- CD274 (CD274 molecule)
- IL22 (interleukin 22)
- MBL3P (mannose-binding lectin family member 3, pseudogene)
- AICDA (activation induced cytidine deaminase)
- IL21 (interleukin 21)
- HM13 (histocompatibility minor 13)
- CLEC12A (C-type lectin domain family 12 member A)
- IMMP1L (inner mitochondrial membrane peptidase subunit 1)
- MIR155 (microRNA 155)
- MIR15A (microRNA 15a)
- MIR21 (microRNA 21)
- LINC01672 (long independently transcribed non-coding RNA 1672)

Disease: Monoclonal B-Cell Lymphocytosis
UMLS: C2698259
